14969821-Table2
Homo sapiens, Harmonizome dataset GeneSigDB Published Gene Signatures

Study: PMID:14969821
Link: http://genesigdb.org/genesigdb/signaturedetail.jsp?signatureId=14969821-Table2
Set type: PubMedID
Association: gene-PubMedID associations by PubMedID of publication reporting gene signature
Measurement: association by data aggregation

Genes (14):
- CCL14 (C-C motif chemokine ligand 14)
- CD34 (CD34 molecule)
- CYP3A5 (cytochrome P450 family 3 subfamily A member 5)
- GADD45A (growth arrest and DNA damage inducible alpha)
- IGFBP5 (insulin like growth factor binding protein 5)
- KRT1 (keratin 1)
- MAPT (microtubule associated protein tau)
- MDM2 (MDM2 proto-oncogene)
- PCSK2 (proprotein convertase subtilisin/kexin type 2)
- PDK2 (pyruvate dehydrogenase kinase 2)
- PHKB (phosphorylase kinase regulatory subunit beta)
- RBKS (ribokinase)
- RHCE (Rh blood group CcEe antigens)
- TIMP3 (TIMP metallopeptidase inhibitor 3)
